# eye vasculature

Organism: Mus musculus
Source: Alliance of Genome Resources curated wild-type expression
Aspect: anatomical structure

Genes expressed here (6):
- Apaf1 (apoptotic peptidase activating factor 1): (TS20, knock-in reporter) PMID:9753320
- Ctnnb1 (catenin beta 1): (TS28, immunohistochemistry) PMID:12422411
- Dll4 (delta like canonical Notch ligand 4): (TS20, RNA in situ) PMID:19191219
- Emcn (endomucin): (TS21, immunohistochemistry) PMID:19841260
- Jag2 (jagged 2): (TS21, RNA in situ) PMID:19191219
- Kdr (kinase insert domain protein receptor): (TS28, immunohistochemistry) PMID:23081980

Further genes annotated to more specific terms (19):
Pecam1, Nrp1, Fgd5, Tjp1, Lamc3, Synj2bp, Prnd, Ccm2l, Nrp2, Pald1, Lamc1, Hspg2, Cdh5, Cspg4, Mfsd2a, Gja5, Acta2, Dach1, Hlx

Identifier: EMAPA:38253
Parent terms: is a vasculature; part of eye
Child terms with annotated genes: retina blood vessel (20)
